ELF5 (E74 like ETS transcription factor 5)
Homo sapiens, ChEA3 tissue library, brain

Content: genes co-expressed with the factor in samples of this tissue

Co-expressed genes (300):
LAD1, CALML5, MUC5B, TACSTD2, EHF, CLDN3, GAGE13, AZGP1, MUC16, KRT23, S100A14, HORMAD1, C1orf116, PRR15L, MUC1, ST14, AC234582.1, KRT14, KRT16, SLPI, RP11-434H6.2, TRIM29, TM4SF1, CLDN7, RBBP8NL,
PKP1, LALBA, MB, MGP, ZG16B, KRT19, KRT6B, CLDN4, FOXI1, SCGB3A1, MMP7, TFCP2L1, MAGEB4, PAGE2, HOXC12, CALML3, RAB25, ELF3, DUX4L9, NECTIN4, PKP3, EPCAM, CRACR2B, AMY1C, HAPLN3,
AZGP1P1, KRT81, S100P, CLCA2, FAM3D, HOXC11, MAGEA3, GRB7, VTCN1, IRF6, ALDH3B2, NLRP7, OVOL1, PDZK1IP1, XAGE3, ACTL8, AARD, EVPL, CLDN8, RP11-761N21.2, SLC26A9, PI3, KRT87P, PRSS41, PRSS8,
SECTM1, KCNN4, MSLN, COL11A2, BSPRY, MFGE8, KDF1, MAGEA11, NBPF4, ESRP1, MFSD6L, CD5L, NOBOX, GS1-594A7.5, MUC15, ROPN1B, PRAME, KRT5, F11R, IL22RA2, AC234582.2, OR56A3, ANO9, CTAG2, CT45A10,
NR5A1, SPDEF, DSC2, FDCSP, OBP2B, TJP3, ARSH, KRT16P6, PTX4, TAGLN2, RP11-69L16.6, ART3, CITED4, KRT17, AC093162.5, DNM1P33, CAPS, VGLL1, LARGE2, SIX2, DSC3, ADAM15, KIF12, KLRG2, KLK5,
SERPINB5, KLK12, KRT36, SACK1H, MAGEB1, MAGEA6, S100A1, MAGEA9, JUP, PRSS21, AP1M2, PLEKHS1, RORC, CBLC, PERP, EPS8L2, CTAGE8, LSR, PRSS22, CTD-2105E13.6, NBEAL2, ENTPD2, PROM2, GAGE12H, LLGL2,
FOXC1, ELAPOR1, S100A11, S100A2, CHRDL2, RP11-30M20.1, KRT15, FXYD6P1, MTND5P10, MGAM2, RP11-463M14.1, ESX1, S1PR4, ARTN, CLDN23, CWF19L1, PLP2, KLF5, ARHGEF5, RP13-75G22.1, GAGE2A, KRT16P5, KRT32, KLK1, CYB5R2,
SCGB2A2, RP11-759L5.2, AL589743.1, DGAT2, IQANK1, TDRD5, GABRP, FXYD3, LSP1, DSG3, CT45A1, OSBPL9P4, MYBPC3, AQP5, EPHB3, KRTCAP3, KLK8, SACK1F, KLHDC7B, ROPN1, SMIM18, KCNK5, CTAGE4, VENTXP5, RP11-543E8.2,
SLC25A24P1, MIA, PRSS33, CCL28, SPINT1, PERM1, HDGF, SPINK13, ZNF444P1, CD164L2, BARX2, OR10Q1, ZBTB7B, RP11-411B10.5, CTCFL, ZNF750, SLC6A19, LCN2, STRA8, SLC17A9, RP11-263K19.8, RAB44, MROH3P, ARIH2OS, LDHAL6CP,
GRHL1, DUX4L46, CD5, TASOR2, RPSAP28, HOXC13, CD8B, SYT8, CYBA, KRT7, GALNT3, TULP3, MDM4, PLEKHN1, STXBP2, PRSS50, PRSS38, KRTAP5-8, WDR90, TRPS1, CPNE7, IL7, SLC28A3, SELENBP1, HOXC10,
TLX1, RP1-172H20.4, OPRPN, TTC24, KRTAP17-1, NUTM2G, DSG2, EFNA1, MAPK13, B3GNT3, NTN5, PPY2P, NCMAP, PTPRF, RHOV, RP11-560G2.2, SPHK1, MYBL1, MTCO1P12, CAMP, FAM157A, SDR42E1, NBPF6, DCAF4, GGT6,
YBX2, PGGHG, AMD1P4, ARHGAP8, TMPRSS13, ESRP2, HMGA1P5, KRT33A, RNF126P1, AGPAT2, AC009948.7, BTBD10, NET1, CD7, PRRG4, RP11-1012A1.4, E2F6P4, FER, RRAGB, CDC42BPG, PLPP2, GRHL2, MSLNL, COL9A3, BICDL2
